P6.pap
Caenorhabditis elegans, Alliance of Genome Resources curated wild-type expression

cell, posterior daughter of P6.pa

Identifier: WBbt:0006990
Parent terms: is a post-embryonic cell

Genes expressed here (30):
- ect-2 (Protein ECT2): (Nematoda Life Stage, in situ reporter) PMID:16170304
- cwn-2 (Protein Wnt-2): (Nematoda Life Stage, in situ reporter) PMID:16930586
- plx-1 (Sema domain-containing protein): (Nematoda Life Stage, in situ reporter) PMID:15936335; (Nematoda Life Stage, in situ reporter) PMID:11959816
- eor-1 (C2H2-type domain-containing protein;Zinc finger protein): (Nematoda Life Stage, in situ reporter) PMID:12130541
- let-765 (Protein strawberry notch homolog): (Nematoda Life Stage, in situ reporter) PMID:20230814
- alx-1 (Apoptosis-linked gene 2-interacting protein X 1): (Nematoda Life Stage, in situ reporter) PMID:16236769
- lag-2 (Protein lag-2): (Nematoda Life Stage, in situ reporter) PMID:21596897; (Nematoda Life Stage, in situ reporter) PMID:14960273
- eor-2 (EOR-2): (Nematoda Life Stage, in situ reporter) PMID:12130541
- ddb-1 (DNA damage-binding protein 1): (Nematoda Life Stage, in situ reporter) PMID:17145765
- cki-2 (Cyclin-dependent kinase inhibitor domain-containing protein): (Nematoda Life Stage, in situ reporter) PMID:19597327
- dsl-1 (Delta-like protein dsl-1): (Nematoda Life Stage, in situ reporter) PMID:14960273
- smp-1 (Sema domain-containing protein;Semaphorin-1A): (Nematoda Life Stage, in situ reporter) PMID:15936335
- hst-2 (Heparan sulfate 2-O-sulfotransferase hst-2): (Nematoda Life Stage, in situ reporter) PMID:15671174
- cdf-1 (Cation diffusion facilitator family protein 1;Zinc transporter 1): (Nematoda Life Stage, in situ reporter) PMID:12015965
- ZK795.3 (Brix domain-containing protein ZK795.3): (Nematoda Life Stage, in situ reporter) PMID:15877817
- syg-2 (Nephrin;Synaptogenesis protein syg-2): (Nematoda Life Stage, in situ reporter) PMID:15035988
- sel-2 (Putative neurobeachin homolog): (Nematoda Life Stage, in situ reporter) PMID:17215302
- lin-17 (Frizzled-4): (Nematoda Life Stage, in situ reporter) PMID:8804313
- dre-1 (F-box domain-containing protein;F-box protein dre-1): (Nematoda Life Stage, in situ reporter) PMID:17336909
- egl-20 (Protein Wnt): (Nematoda Life Stage, in situ reporter) PMID:16930586
- egl-17 (uncharacterized protein): (Nematoda Life Stage, in situ reporter) PMID:14752159; (Nematoda Life Stage, in situ reporter) PMID:12710960
- sur-2 (Mediator of RNA polymerase II transcription subunit 23): (Nematoda Life Stage, in situ reporter) PMID:7557379
- egl-18 (Putative transcription factor egl-18): (Nematoda Life Stage, in situ reporter) PMID:12399309; (Nematoda Life Stage, in situ reporter) PMID:14975731
- eps-8 (SAM domain-containing protein;SH3 domain-containing protein): (Nematoda Life Stage, in situ reporter) PMID:16688213; (Nematoda Life Stage, immunohistochemistry) PMID:16688213
- mom-2 (Protein mom-2): (Nematoda Life Stage, in situ reporter) PMID:16930586
- daf-12 (Nuclear hormone receptor HR3;Nuclear hormone receptor family member daf-12): (Nematoda Life Stage, in situ reporter) PMID:10859169
- lin-36 (Protein lin-36): (Nematoda Life Stage, in situ reporter) PMID:10393123
- lin-25 (Protein lin-25): (Nematoda Life Stage, immunohistochemistry) PMID:9806929
- vang-1 (Vang-like protein): (Nematoda Life Stage, in situ reporter) PMID:18724937
- apx-1 (Anterior pharynx in excess protein 1;Delta-like protein;EGF-like domain-containing protein): (Nematoda Life Stage, in situ reporter) PMID:14960273
